Organism: Mus musculus
Source: Gene Ontology annotations
Aspect: biological process
Evidence codes: IMP mutant phenotype; ISO sequence orthology

Genes annotated directly (2):
- Brca2 (breast cancer 2, early onset): involved in, ISO
- Zwint (ZW10 interactor): involved in, IMP PMID:26486467

GO term: homologous chromosome orientation in meiotic metaphase I
The cell cycle process in which the sister centromeres and kinetochores of one chromosome are fused and orientated so the chromosomes attach to microtubules that emanate from the same spindle pole. This process ensures that homologous l chromosomes are segregated at anaphase of meiosis I.
Identifier: GO:0031619
Parent terms: is a chromosome localization; part of meiotic metaphase I homologous chromosome alignment
